# spermatogenic failure 58

Organism: Xenopus tropicalis
Source: Alliance of Genome Resources disease annotations
Evidence codes: IEA electronic annotation

A spermatogenic failure characterized by multiple morphologic abnormalities of the flagella and immotile or severely reduced progressive motility of sperm that has material basis in homozygous or compound heterozygous mutation in the IFT74 gene on chromosome 9p21.2.

Associated genes (1):
- ift74 (intraflagellar transport 74): implicated via orthology, IEA based on IFT74 (Hsa)

Identifier: DOID:0112352
Synonyms: MMAF; MULTIPLE MORPHOLOGICAL ANOMALIES OF SPERM FLAGELLA; SPGF58
Parent terms: is a autosomal recessive disease; is a spermatogenic failure
